GO term: nucleotide transmembrane transport
Species: Dictyostelium discoideum
Database: Gene Ontology annotations
Description: The directed movement of nucleotide across a membrane.
Identifier: GO:1901679
Synonyms: nucleotide membrane transport
Parent terms: is a nucleotide transport; is a transmembrane transport
Child terms with annotated genes: FAD transmembrane transport (5); NAD transmembrane transport (2); mitochondrial ADP transmembrane transport (1); 3'-phospho-5'-adenylyl sulfate transmembrane transport (1); pyrimidine nucleotide import into mitochondrion (1); mitochondrial ATP transmembrane transport (1)
Aspect: biological process
Evidence codes: IEA electronic annotation

Genes annotated directly (1):
- mcfQ (mitochondrial substrate carrier family protein): involved in, IEA

Further genes annotated to more specific terms (8):
- ancA (ADP/ATP translocase)
- DDB_G0269602 (hypothetical protein)
- DDB_G0272636 (hypothetical protein)
- DDB_G0274069 (hypothetical protein)
- mcfI (mitochondrial substrate carrier family protein)
- mcfM (mitochondrial substrate carrier family protein)
- mcfW (mitochondrial substrate carrier family protein)
- rimA (mitochondrial substrate carrier family protein)
